microRNA set: microfibril assembly (GO:0160054)
Species: Homo sapiens
Database: miEAA, GO Annotations indirect mature

microRNAs (55):
hsa-miR-4649-3p, hsa-miR-512-3p, hsa-miR-1275, hsa-miR-873-5p, hsa-miR-1908-5p, hsa-miR-1909-5p, hsa-miR-3196, hsa-miR-6787-5p, hsa-miR-4438, hsa-miR-766-3p, hsa-miR-4749-5p, hsa-miR-6848-5p, hsa-miR-637, hsa-miR-6853-5p, hsa-miR-5010-5p, hsa-miR-6791-5p, hsa-miR-4665-5p, hsa-miR-335-5p, hsa-miR-4312, hsa-miR-3180-3p, hsa-miR-4723-5p, hsa-miR-4292, hsa-miR-4525, hsa-miR-4706, hsa-miR-6863,
hsa-miR-6825-5p, hsa-miR-6882-3p, hsa-miR-1237-5p, hsa-miR-4308, hsa-miR-4484, hsa-miR-7160-5p, hsa-miR-6846-5p, hsa-miR-3925-3p, hsa-miR-3180, hsa-miR-6870-5p, hsa-miR-6816-5p, hsa-miR-663a, hsa-miR-4447, hsa-miR-7111-5p, hsa-miR-625-5p, hsa-miR-1827, hsa-miR-5589-5p, hsa-miR-4488, hsa-miR-4472, hsa-miR-5698, hsa-miR-4731-5p, hsa-miR-670-5p, hsa-miR-4697-5p, hsa-miR-6852-5p, hsa-miR-4709-3p,
hsa-miR-6506-5p, hsa-miR-619-5p, hsa-miR-548an, hsa-miR-6768-3p, hsa-miR-665
